Organism: Saccharomyces cerevisiae
Source: YeastEnrichr library GO Molecular Function 2018
Set type: genes annotated to a Gene Ontology molecular function

Genes (31):
VMA16, ATP20, VMA3, VMA2, ATP15, ATP6, VMA5, VMA11, VMA10, VMA1, OLI1, VMA6, ATP4, VMA8, VPH1, ATP14, ATP3, ATP16, ATP1, ATP7, VMA13, ATP5, TIM11, ATP17, ATP8,
VMA4, ATP19, ATP18, STV1, ATP2, VMA7

Gene set: ATPase activity, coupled to transmembrane movement of ions, rotational mechanism (GO:0044769)
